Phenotype: rickets
Species: Mus musculus
Database: Mouse Genome Informatics, Mammalian Phenotype annotations of single-gene genotypes
Description: overproduction and deficient calcification of osteoid tissue due to vitamin D deficiency; can lead to skeletal deformities, growth defects, hypocalcemia, and sometimes tetany; skeletal fractures occur frequently
Identifier: MP:0003116
Parent terms: is a abnormal bone mineralization

Genes whose perturbation gives this phenotype (9):
- Tcirg1 (T cell, immune regulator 1, ATPase, H+ transporting, lysosomal V0 protein A3): Tcirg1<tm1Ypl>/Tcirg1<tm1Ypl> PMID:25811986
- Gulo (gulonolactone (L-) oxidase): Gulo<sfx-2J>/Gulo<sfx-2J>
- Snx10 (sorting nexin 10): Snx10<tm1a(EUCOMM)Raba>/Snx10<tm1a(EUCOMM)Raba> PMID:25811986
- Dmp1 (dentin matrix protein 1): Dmp1<tm1Mis>/Dmp1<tm1Mis> PMID:17033621
- Cyp27b1 (cytochrome P450, family 27, subfamily b, polypeptide 1): Cyp27b1<tm1Star>/Cyp27b1<tm1Star> PMID:11416036; Cyp27b1<tm1Hfd>/Cyp27b1<tm1Hfd> PMID:15769857; Cyp27b1<tm1.1Star>/Cyp27b1<tm1.1Star> PMID:12520522
- Phex (phosphate regulating endopeptidase homolog, X-linked): Phex<Hyp>/Y PMID:16449303; Phex<Hyp>/? PMID:15976027; Phex<Ska1>/Phex<Ska1> PMID:12414538
- Casr (calcium-sensing receptor): Casr<tm1Ces>/Casr<tm1Ces> PMID:11517179
- Vdr (vitamin D (1,25-dihydroxyvitamin D3) receptor): Vdr<tm1Ska>/Vdr<tm1Ska> PMID:11687634; Vdr<tm1Mbd>/Vdr<tm1Mbd> PMID:9275211; Vdr<tm1.1Gcm>/Vdr<tm1.1Gcm> PMID:14584880; 3 more
- Sik3 (SIK family kinase 3): Sik3<tm1Htake>/Sik3<tm1Htake> PMID:22318228
